Factor: KDM5A (lysine demethylase 5A)
Organism: Homo sapiens
Source: ChIP-Atlas target genes
Method: ChIP-seq peaks within 1 kb of the transcription start site, averaged over public experiments; at most 1,000 genes are listed

Genes ranked by mean peak score (1000):
NAGPA, GATB, SUMF1, ATG14, IDH3B, SPNS1, GPATCH3, TSR3, GNPTG, CRBN, RBM48, PEX1, SFSWAP, EIF2D, ZNF830, CCT6B, TMEM208, FBXL9P, ERAL1, GET3, UBE3B, TRMT1, COPS7B, VPS50, HEPACAM2,
TMEM242, NGDN, NEURL2, CTSA, PPWD1, CENPK, POLR3F, DZANK1, PSMB7, VMA12, POLDIP2, RRP15, RBM19, SAP30BP, RECQL5, TOMM22, U2SURP, MRM3, GLOD4, SSNA1, ANAPC2, PEPD, SMG8, VIRMA, ZC3HC1,
C8orf33, DNAJC11, FAM162A, MIX23, BSDC1, HAX1, LMAN2, CCDC59, MED6, MRPS15, IPO11, HEXA, TRMO, TIMM22, TOP3A, SMCR8, NOC2L, HAGH, FAHD1, VAC14, CDC23, SYF2, RPTOR, EIF3H, PMPCA,
ENTR1, LAMP1, WASHC2C, EMC4, COMMD9, ELP5, CTDNEP1, ZFYVE26, GTF3C5, COMMD4, PPT1, POLR2J3, XAB2, OAZ3, MRPL9, ARFGAP2, PHF5A, ACO2, OSBPL9, VPS11, MRPL45, CDKAL1, PELP1, WDR48, SCN11A,
SUPT7L, SLC4A1AP, EEF1E1, NDUFS3, KBTBD4, TFPT, PRPF31, TAS1R1, NOL9, MED24, TSR1, ING4, UQCC1, CWF19L1, RBM42, TRIP4, ALKBH3, DNAJB12, C12orf43, TSR2, DUS2, DDX28, SGSM2, DMAC2, SMPD4,
MZT2B, MRPS11, MRPL46, KRR1, LARS2, TRAPPC2L, GALNS, MRPS22, RTTN, TBC1D23, MRPL44, NUP214, SDE2, LIN52, ALDH6A1, WASHC2A, EIF3F, VPS33A, TMEM203, NDOR1, TMEM41A, SLC7A6OS, PRMT7, SUPV3L1, ATP5MF-PTCD1,
ATP5MF, ALG1, URM1, TCTN2, SPTLC1, KAT8, SLC35B1, MRPL55, PISD, SLC25A26, MFN2, MRPL39, RBX1, RANBP6, WASHC5, NSMCE2, BBS1, TMEM101, MAGOH, NUP107, TIMM17A, FEM1A, ZC3H18, ABT1, DNTTIP2,
HDAC6, ZNF383, NMT1, DCAKD, RNF26, ISY1-RAB43, ISY1, NSFL1C, ZNRD2, TTC31, CCDC142, DDX46, UHMK1, TACO1, NDUFS7, WDR18, RCE1, NCAPH2, LMF2, CDK11B, MTX1, MRPL48, MRPS14, TXN2, ZZZ3,
SF3B3, COG4, ZNF17, UBIAD1, UQCC4, MOCS3, DPM1, NDUFB5, MRPL47, MRTO4, EMC1, RPUSD4, SIRAL1, TRMT61B, RIMOC1, UTP20, MRPL21, IGHMBP2, TSN, HMGCL, BRMS1, NOL8, CENPP, ARFGEF2, OS9,
POLR2J2, WDR74, NUP54, DPP9, MED21, PUS10, PEX13, WDR53, FBXO45, SETD3, CCNK, NUP133, DDX23, SLIRP, ALKBH1, MED4, MTBP, MRPL13, PSMC3, CCDC43, PHAX, ERGIC2, MRPS35, SDHB, SF3B2,
TMX2, MED19, MRPL10, LRRC46, MAPKAPK5, TRIAP1, SLC25A53, NDUFAB1, RNASEH1, ZNF165, ZMAT2, NDUFAF2, ERCC8, QRICH1, SENP1, PFKM, YJU2, NUP160, RTEL1, NCBP2AS2, NCBP2, HTRA2, HSPBP1, RTF2, YIPF2,
TIMM29, RTN4IP1, QRSL1, DDX41, SNRPC, POLR1H, ZNF2, FBXL12, SREK1IP1, CWC27, STX16, BRF2, ZNF408, ARHGAP1, LYRM4, FARS2, RANBP3, OXNAD1, DPH3, CDK5RAP1, GOSR1, VPS25, CACTIN, CWC25, ABCB8,
ADPRS, TOMM6, UBXN1, MED1, THUMPD1, RPS6KB2, UBQLN1, VCPKMT, DOLPP1, FASTKD2, CMTR1, KLHDC4, NDUFA9, AKAP3, FAM204A, ZFAND2A, KDM4D, CWC15, C1D, ATP6V0D1, COMMD2, MRPL2, KLC4, REXO1, EXOSC10,
LANCL2, NPM3, ZDHHC6, VTI1A, MIS12, DERL2, POLR2J, PLEKHM3, NMNAT1, LZIC, HNRNPA0, LSM5, PSME3, BABAM1, TAF2, ASH2L, MRPL37, CYB5R5, ZFPL1, CDCA5, RFXANK, BORCS8, MTMR2, CDK11A, HBS1L,
PFDN1, CPSF1, EIF3E, MRPS7, GGA3, MZT2A, PNPT1, MAGOHB, TATDN3, NSL1, ZCCHC4, CTCF, LONP1, CATSPERD, ECSIT, NUP155, SEC13, GTF2H4, TEFM, TBL3, GRWD1, TRMT44, ACOX3, TSLIG3B, NUFIP1,
GPALPP1, MUL1, PPIL4, GCN1, ZNF212, OPA1, SURF2, SURF1, DNAJC30, BUD23, ATP6V1C1, TBCCD1, DNAJB11, MRPL58, MED27, METTL17, DIABLO, DOHH, XPO4, SKIC8, RRP7A, XPC, LSM3, ZNF507, PGS1,
CEP20, PEX19, JRK, HIF1AN, TEPSIN, NDUFAF8, VPS52, RPS18, MNAT1, COX10, PDCD6IP, PSMD4, NOM1, RAD51AP1, FERRY3, NELFB, STAT3, COG2, FAAP20, PIGL, EIF1AD, BANF1, AURKAIP1, RNF40, CFAP119,
DBT, SMN2, SMN1, GPATCH1, SERP1, EIF2A, BLOC1S1, NXT2, MCOLN1, ISCU, SRPRA, OTUB1, NDUFB3, HYCC2, SART3, USP30, CLCN7, RNF166, CTU2, MFSD1, ANKFY1, STK36, RNF25, TMEM126A, ATP6V1G1,
SEC16A, PGBD4, EMC7, C9orf163, MRPS30, FANCD2, GINS1, NCAPD2, MRPL51, RPS28, NDUFA7, GFM1, MED9, ZDHHC16, EXOSC1, SNIP1, COA6, TMEM128, VTA1, NMBR, LMTK2, KCTD5, THBS4, MTX3, EIF2B5,
MRPL1, DNAJA3, MRPS31, CTNNA1, PSMB6, TSFM, COPS8, TIMM50, NEK2, WDR24, POLR1F, MAP3K7, BMP1, AAR2, NDUFAF5, ESF1, TAF3, TXNL4B, DHX38, EPG5, COMMD1, SRP68, THOC1, TUFM, SH2B1,
VAMP3, MTIF2, MRPL4, ZBTB45, ZKSCAN4, COQ7, MESD, CHMP1B, BRIX1, CCDC97, NDUFA12, NOC4L, DDX51, PEX14, TJAP1, PMPCB, TMEM217, TBC1D22B, SMG7, BNIP1, BORCS7, WDR81, MYNN, RFNG, GPS1,
DDX49, COPE, MRPS18C, HELQ, UBOX5, FASTKD5, E2F4, MYDGF, THBS3, AP5Z1, ZNF341, CLPTM1, PALB2, DCTN5, MRPS18A, DPP8, SDHC, UTP15, ANKRA2, RAD18, MRPS23, ATXN1L, TAF11, DYNC1LI2, TMEM126B,
DLG2, COPZ1, UBXN7, DHDDS, NVL, ASB6, TAX1BP3, EMC6, BBS10, MIS18A, UQCRC1, LIN7C, PRPF6, ACSF3, TIMM21, FBXO15, KAT5, UBXN11, METTL1, EEF1AKMT3, ATRIP, UBE4B, MKS1, TRAPPC8, RPUSD2,
NOL10, PSMC6, NOL11, TSPAN10, NPLOC4, ZNF292, MTMR4, ANAPC11, ALYREF, UBFD1, EARS2, AARSD1, LTO1, SUGCT, MPLKIP, SPOUT1, SART1, YIPF4, GOSR2, ABRAXAS2, PPIE, GRN, B4GALT7, DHX40, VPS37A,
CNOT7, PRPF38A, ORC1, ARMC8, UBN1, GLYR1, NUDT5, CDC123, RBM8A, RICTOR, SH3YL1, ACP1, STX18, PTCD3, POLR1A, ARMC1, TUBGCP6, PIN4, GOLGA3, RMDN3, TERF2IP, KARS1, PSMB2, RNF114, TYW3,
CRYZ, CWF19L2, TSLIG2, SENP5, PARL, PFDN4, UBE2V2, PIH1D2, NKAPD1, NOP9, DHRS1, TSEN15, PHKA2, WDR83OS, WDR83, TPRKB, TOX4, RAB2B, FXR1, PEX3, ADAT2, GCDH, AARS2, REXO4, ZSCAN22,
NAT10, CSTF2, DDX52, PCCB, PHB2, ZGRF1, LARP7, RFC1, COX6A1, NDUFV1, ITFG2, ARL8B, NSA2, GFM2, CIAO2B, CES2, COPS5, SKIC2, NELFE, PPP1R7, PASK, ZSCAN30, SLC61A1, TYW1, RECQL,
GOLT1B, ATXN7L2, MTO1, SPC25, MIA3, EXOSC3, EDC4, CENPBD1P, EXOSC9, SLC38A7, MYL5, ATP5ME, ATG7, TRUB2, COQ4, STARD10, FAM149B1, ECD, ATP6V1H, TBC1D30, GNS, TOP3B, GFER, DHX16, OSCAR,
NDUFA3, ALG10B, MAN2C1, DDT, EEF1AKMT4-ECE2, EEF1AKMT4, ALG3, COX16, NDUFAF1, TRUB1, TRIM23, TRAPPC13, SHLD3, RAB22A, ZBTB17, BMS1, ATP7B, ALG11, SLC24A1, INTS14, ZMPSTE24, SMG5, RER1, MORN1, MRPL20,
INTS1, HARBI1, ATG13, CEP162, SRP9, MED23, SLC35A2, GID4, ATPAF2, RNF181, SNRPD3, GUCD1, METTL2A, DPH1, NOB1, MRPL53, MYSM1, SF3B5, SLC35A3, NCSTN, COPA, BET1, USP14, RECQL4, LRRC14,
COA3, CNTD1, GPKOW, TCERG1, AUH, FCF1, AREL1, PCNX2, SNRPB2, AQR, COQ5, MRPL35, RBSN, MRPL27, EME1, GPR107, ST3GAL3, HSD17B10, RAE1, FASTKD4, UBN2, ZNF213, FASTK, PIGU, SENP3,
DCP1B, CCDC12, YIPF3, POLR1C, MRPS10, NOL12, SAMM50, PRR3, GNL1, RPP30, DDX47, RBBP5, UQCRC2, TRAIP, FDX2, DDTL, WDR38, SNRPE, HNRNPA1L2, ZNF778, SDHAF2, CPSF7, MECR, DPH7, MRPL52,
C16orf95, TNKS, CCDC137, TM9SF4, LRPPRC, LIN9, TMEM59, LRRC57, HAUS2, PSMD6, SF3A3, NDUFS4, NDUFA2, IK, DUS4L-BCAP29, DUS4L, COG5, PSMD2, NIP7, COG8, CENPW, TMEM245, CFAP410, CRNKL1, CFAP61,
YARS2, PSKH1, GTF3C3, WBP11, C12orf60, ZNF3, LATS1, STARD3, MRPS17, ABCF3, CHM, MED28, ELP3, UQCRB, SF3B4, SNX1, CCDC28A, DNAJC13, RBM28, MAZ, PYCR3, AMBRA1, SRSF11, LRRC40, UBE2L3,
NDUFA10, ANAPC1, ZNF185, RAVER1, GID8, DIDO1, SENP2, FBXW9, TARDBP, HTT, MPDU1, LOC100996842, MTHFR, CLCN6, SSU72, STK16, GLB1L, ANKS1A, ACBD3, ZBTB6, LTN1, MMUT, EDC3, CENPQ, NDUFA5,
DCTN4, C18orf21, TRDMT1, TERF1, LAMTOR3, BLOC1S2, SRRD, HPS4, ADPGK, ZKSCAN8, AKAP10, XXYLT1, FAM32A, TIMM9, KIAA0586, BDP1, TBC1D14, CCDC77, KDM5A, LINS1, ASB7, EIF4H, SLC25A16, ZC3H3, IFTAP,
EFTUD2, DNAAF19, UFD1, CDC45, BUD13, SEC61G, NOP16, HIGD2A, C17orf75, TMEM183A, GALK2, COPS2, SPG7, NDUFC2-KCTD14, NDUFC2, MST1, BRPF1, TTC5, EXOSC5, BCKDHA, NIPA2, ATF6B, HADHB, HADHA, TM2D1,
PPIH, H1-10, METTL16, MALSU1, AP3S2, HEXD, POLR2K, NUDCD3, TBCC, BICRAL, USP54, METTL2B, DDOST, METTL6, EAF1, FBXW2, ZNG1E, RABL3, GTF2E1, ATF6, SMIM26, UMPS, TMEM222, TRMT61A, NR1H3,
ACP2, NUS1, RNASEK, TNPO3, CWC22, NAA20, LRRC37A3, KIDINS220, USE1, PTCD2, MRPS27, POMZP3, EXOSC2, CUL2, RNF121, LOC100133315, TPP1, MBTPS1, MPHOSPH10, MCEE, CHCHD1, POLA1, GMPPB, GHITM, ZNF268,
MRPS28, RBPJ, ZNF594, PSD, PDHX, APIP, ELOA, ITGB3BP, EFCAB7, THAP10, LRRC49, MTRNR2L2, PEF1, RPAIN, NUP88, BCAS3, LAMTOR1, TSNAXIP1, SMIM12, RANBP10, ZNF561, WDR36, WDR11, DCPS, SMU1
